Mitotic Prometaphase
Homo sapiens, Harmonizome dataset Reactome Pathways 2014

The cell cycle phase in higher eukaryotes which follows mitotic prophase and during which the nuclear envelope is disrupted and breaks into membrane vesicles, and the spindle microtubules enter the nuclear region. Kinetochores mature on each centromere and attach to some of the spindle microtubules. Kinetochore microtubules begin the process of aligning chromosomes in one plane halfway between the poles. (Gene Ontology, GO_0000236)

Link: http://www.reactome.org/PathwayBrowser/#/R-HSA-68877
Set type: pathway

Genes (108):
- NCAPH (non-SMC condensin I complex subunit H)
- CDK1 (cyclin dependent kinase 1)
- PDS5B (PDS5 cohesin associated factor B)
- NSL1 (NSL1 component of MIS12 kinetochore complex)
- NCAPG (non-SMC condensin I complex subunit G)
- RAD21 (RAD21 cohesin complex component)
- CENPM (centromere protein M)
- TAOK1 (TAO kinase 1)
- PPP1CC (protein phosphatase 1 catalytic subunit gamma)
- PPP2R1A (protein phosphatase 2 scaffold subunit Aalpha)
- SMC4 (structural maintenance of chromosomes 4)
- CKAP5 (cytoskeleton associated protein 5)
- CENPQ (centromere protein Q)
- PPP2R1B (protein phosphatase 2 scaffold subunit Abeta)
- ZWILCH (zwilch kinetochore protein)
- BUB1B (BUB1 mitotic checkpoint serine/threonine kinase B)
- NUP107 (nucleoporin 107)
- CENPO (centromere protein O)
- CENPL (centromere protein L)
- NDEL1 (nudE neurodevelopment protein 1 like 1)
- SPC24 (SPC24 component of NDC80 kinetochore complex)
- BUB1 (BUB1 mitotic checkpoint serine/threonine kinase)
- PAFAH1B1 (platelet activating factor acetylhydrolase 1b regulatory subunit 1)
- SKA1 (spindle and kinetochore associated complex subunit 1)
- CENPN (centromere protein N)
- CDC20 (cell division cycle 20)
- SMC3 (structural maintenance of chromosomes 3)
- CENPI (centromere protein I)
- CENPC (centromere protein C)
- DSN1 (DSN1 component of MIS12 kinetochore complex)
- CSNK2A2 (casein kinase 2 alpha 2)
- CENPE (centromere protein E)
- ZWINT (ZW10 interacting kinetochore protein)
- NUP85 (nucleoporin 85)
- CLASP2 (cytoplasmic linker associated protein 2)
- PDS5A (PDS5 cohesin associated factor A)
- CLASP1 (cytoplasmic linker associated protein 1)
- CENPP (centromere protein P)
- PPP2R5B (protein phosphatase 2 regulatory subunit B'beta)
- NUP133 (nucleoporin 133)
- CENPF (centromere protein F)
- NUF2 (NUF2 component of NDC80 kinetochore complex)
- CENPU (centromere protein U)
- SGO1 (shugoshin 1)
- PPP2R5A (protein phosphatase 2 regulatory subunit B'alpha)
- NDE1 (nudE neurodevelopment protein 1)
- RCC2 (regulator of chromosome condensation 2)
- CSNK2A1 (casein kinase 2 alpha 1)
- AURKB (aurora kinase B)
- BIRC5 (baculoviral IAP repeat containing 5)
- CENPS (centromere protein S)
- SMC1A (structural maintenance of chromosomes 1A)
- SGO2 (shugoshin 2)
- RPS27 (ribosomal protein S27)
- NCAPD2 (non-SMC condensin I complex subunit D2)
- MIS12 (MIS12 kinetochore complex component)
- PPP2R5D (protein phosphatase 2 regulatory subunit B'delta)
- PLK1 (polo like kinase 1)
- HDAC8 (histone deacetylase 8)
- KNTC1 (kinetochore associated 1)
- BUB3 (BUB3 mitotic checkpoint protein)
- CDCA8 (cell division cycle associated 8)
- KNL1 (kinetochore scaffold 1)
- NUP43 (nucleoporin 43)
- STAG2 (STAG2 cohesin complex component)
- SMC2 (structural maintenance of chromosomes 2)
- RANBP2 (RAN binding protein 2)
- PPP2R5C (protein phosphatase 2 regulatory subunit B'gamma)
- INCENP (inner centromere protein)
- RANGAP1 (Ran GTPase activating protein 1)
- CDCA5 (cell division cycle associated 5)
- SPDL1 (spindle apparatus coiled-coil protein 1)
- ZW10 (zw10 kinetochore protein)
- CLIP1 (CAP-Gly domain containing linker protein 1)
- PMF1 (polyamine modulated factor 1)
- CENPH (centromere protein H)
- KIF2C (kinesin family member 2C)
- PPP2CA (protein phosphatase 2 catalytic subunit alpha)
- AHCTF1 (AT-hook containing transcription factor 1)
- SKA2 (spindle and kinetochore associated complex subunit 2)
- KIF2B (kinesin family member 2B)
- NDC80 (NDC80 kinetochore complex component)
- STAG1 (STAG1 cohesin complex component)
- NUP37 (nucleoporin 37)
- CENPT (centromere protein T)
- SPC25 (SPC25 component of NDC80 kinetochore complex)
- PPP2CB (protein phosphatase 2 catalytic subunit beta)
- PPP2R5E (protein phosphatase 2 regulatory subunit B'epsilon)
- MAD2L1 (mitotic arrest deficient 2 like 1)
- CENPK (centromere protein K)
- CCNB1 (cyclin B1)
- CCNB2 (cyclin B2)
- B9D2 (B9 domain containing 2)
- NUP98 (nucleoporin 98 and 96 precursor)
- ITGB3BP (integrin subunit beta 3 binding protein)
- NUDC (nuclear distribution C, dynein complex regulator)
- NUP160 (nucleoporin 160)
- WAPL (WAPL cohesin release factor)
- XPO1 (exportin 1)
- SEC13 (SEC13 homolog, nuclear pore and COPII component)
- CSNK2B (casein kinase 2 beta)
- CENPA (centromere protein A)
- SEH1L (SEH1 like nucleoporin)
- ERCC6L (ERCC excision repair 6 like DNA helicase)
- KIF2A (kinesin family member 2A)
- KIF18A (kinesin family member 18A)
- MAD1L1 (mitotic arrest deficient 1 like 1)
- MAPRE1 (microtubule associated protein RP/EB family member 1)
